# P02754 Methylcitrate cycle

Organism: Homo sapiens
Source: miEAA, miRWalk Pathways mature

microRNAs (3):
hsa-miR-21-5p, hsa-miR-615-3p, hsa-miR-9-5p
